# alexia

Organism: Rattus norvegicus
Source: Rat Genome Database disease ontology annotations
Evidence codes: ISO sequence orthology

An agnosia that is a loss of the ability to recognize text.

Genes annotated directly (1):
- Kcnh1 (potassium voltage-gated channel subfamily H member 1): ISO from ClinVar PMID:25741868

Identifier: DOID:13417
Synonyms: acquired alexia; acquired dyslexia; acquired global dyslexia; acquired reading disabilities; Acquired Reading Disability; acquired spelling dyslexia
Parent terms: is a cognitive disorder; is a agnosia; is a dyslexia
